Schizophrenia (part 2 of 2)
Homo sapiens, Harmonizome dataset DISEASES Text-mining Gene-Disease Association Evidence Scores 2025

A major psychotic disorder characterized by abnormalities in the perception or expression of reality. It affects the cognitive and psychomotor functions. Common clinical signs and symptoms include delusions, hallucinations, disorganized thinking, and retreat from reality.. A severe emotional disorder of psychotic depth characteristically marked by a retreat from reality with delusion formation, HALLUCINATIONS, emotional disharmony, and regressive behavior. (Experimental Factor Ontology, EFO_0000692)

Set type: disease
Association: gene-disease associations from automated text-mining of biomedical literature
Measurement: association by text-mining

Genes, continued:
MED15, NRTN, GADL1, ADAMTSL1, GJA5, ARX, PRKAR2B, XPO1, LRFN1, KCNC4, LIN7A, ITSN2, ZSCAN9, MDM2, STK24, BCL2L11, STAT5B, HBB, ARL17A, THBS1, GPR39, LRP2, PPP1R9A, CDIPT, SNCB,
IFT54, GALR2, INMT, EFHC1, MAGOHB, CNTN3, FGF1, JAKMIP1, RXRG, MMUT, KCNH1, ABCC1, SMN2, MED13L, PPP1CA, C1QC, CD200R1, LRRN3, PNMA2, CDH5, MTNR1B, SEMA7A, KIF22, PECAM1, DDR1,
ATXN2L, MXRA8, P2RX4, UGT2B10, RIMS2, CSF2RA, MT1X, ADM, SYT3, TG, CHRNA1, PAF1, SEMA4D, SEPTIN4, DNM1L, ATP13A2, HDAC8, ARL17B, UCP1, NKX2-5, GLRB, CCL20, LBP, TNFRSF19, PBRM1,
TRPC4, PTS, VAT1L, FLRT3, STIM1, GCH1, ADD3, PTPN11, SRCAP, RFX3, MTRR, PTPRM, HPGDS, PRKCD, MPDZ, PNMT, KHDRBS1, NEK1, GRAMD1B, CTSD, CHD1L, IRF1, ADCY7, BRCA2, SERPINF2,
SLC6A8, ZDHHC18, IRF3, HAPLN1, QPCT, MARK2, NRSN1, ATP1B2, PAK5, CNTLN, SMAD3, SLC24A4, FSTL5, CELSR1, SS18L1, DAG1, LMNA, MME, SLC25A27, ZEB2, FEV, HCRTR2, ELP1, PFN3, SLC38A5,
SLC6A15, NPPA, IRF8, RB1CC1, KISS1, HGFAC, CASS4, PANX1, PFN4, GABRP, EML5, CD163, KL, EPHA5, EEA1, LCN2, RGS7BP, PRKCZ, STIMATE, CD55, CAMKMT, TRMT2A, MRC1, ACTR2, ANKRD11,
GATA4, ESS2, RPGRIP1L, SDHB, PITX2, FKBP4, MEF2D, GGT1, RCVRN, OGT, ENTPD2, LRRIQ3, PPY, PRDX2, TRPV4, BRK1, PAX3, MATR3, CDH4, UNC5D, ALDH18A1, GHRH, GHSR, CSN3, SNORC,
GDI1, ADAM23, UBE2S, DHFR, GALR1, CD74, BRINP1, ELMO1, SEPTIN3, PLCL1, PTGDR, SLC22A4, ASPA, MAP1A, C5AR1, ZDHHC6, EIF2S1, CXCL9, ACTL6A, NIPBL, STX4, NCOR2, TXNDC9, IDH1, DIP2A,
RAPGEF5, SPTBN2, CELF5, PROX1, NOTCH3, MANBA, MDK, KCNK3, ICAM5, PQBP1, SUMO1, ZIC2, CYP46A1, TRPM8, NTAN1, LYPLA2, TJP2, TRPC6, CAMK1, AKAP1, CHGA, FGFR3, NPY5R, PTPRA, STH,
LHPP, ACTN2, LDLRAD4, NUMB, APOA2, PLAGL1, ATP6V1B2, ATRX, STX6, ELAVL1, ID2, VARS1, FLT1, ZSWIM6, HOPX, MAPK9, ACSM1, CA2, PKP4, CELF1, HCN1, ALDH1A1, ITGB1, DKK4, WDR20,
RXFP3, RDX, FRMD4A, TAF11, SELP, APOL5, SMO, CACNG1, TPI1, TNFRSF10A, DCLK3, KIF21B, ARHGEF2, NECAB1, MAP1LC3B, P2RX6, PRSS12, PLCB2, RPL13A, LDHA, DPYSL4, SIRPA, ZKSCAN7, HMX3, PLEKHM1,
TLE4, DOCK9, RAB39B, SLC22A5, GRP, GPC1, RYK, NFE2, FFAR3, PPP2CA, PC, PEG3, CSNK1D, CUL1, CBLN3, SLC12A7, CDH22, HS3ST5, SLITRK6, GPM6B, LIMK2, NEDD4L, NHLH1, BMP7, FRMD6,
CXCL11, DDX3X, PROS1, CLDN1, STXBP5, PCDH20, TLL1, MAFB, CSNK2A2, NDUFA6, APOA4, IFITM2, SEMA5B, HUWE1, ADAMTS4, CD34, STX7, ATP13A4, KIF13A, SUCO, TUBA1B, KANK1, DYNC1H1, CLIP2, HSPA12A,
ADGRL1, NDST4, OR2T1, UGT2B17, ATXN10, JUND, NDUFS7, DEPDC5, TRAPPC9, CSPG5, MBNL2, WASHC4, EFHD2, SARM1, TGM6, ATP2B1, DLL1, ANXA2, TRAF6, ZSCAN23, BGLAP, H1-5, H2BC5, NOTCH2, FANCL,
HSPA1L, SGIP1, SUV39H1, SGCE, SPTB, PTGER4, AAK1, GOLPH3, ADD1, P2RX3, PBX2, CHD4, ADH6, CAMK1D, EIF4A2, MASP1, P2RX1, HSPB1, FGF21, VPS45, TMPRSS2, TRPC1, OTP, APBB1, MAPK11,
CDC42SE2, IGDCC3, SMAD4, NOD2, PDIA3, EIF4A1, GIGYF2, HNRNPDL, IGBP1, USP9Y, GADD45A, PRDM9, DTNA, HAGH, SLC8A1, RXRB, HCN4, ADCY10, GLDC, DACT1, TSHZ1, CCDC141, ATXN3, FFAR1, ABCB9,
TUBA8, GPRIN1, ACTG1, TLR8, CFP, RPS4Y1, NMB, ATG5, ARL13B, VAPB, NNMT, CD46, PLCB3, PPP1R17, KIAA0513, TFAM, ZBTB16, RIN3, APOC3, RARA, MAPK12, H6PD, SERPINA5, LHFPL4, SDHA,
VKORC1, PLXNB3, TTN, GIGYF1, KLB, KIT, MYH9, QDPR, INS-IGF2, CDK2, WWOX, P2RX2, GSTT2B, SLC8A2, DNAJB1, LHX3, CD86, IRS2, HGF, FOLR1, GABARAPL1, RGMA, SLC7A10, NOP53, ACTN1,
FLRT2, AHCY, PIK3R1, TGFBR1, GUK1, GOLGA6B, PLCG2, CTNNA1, CCL22, GREM1, NAMPT, SELE, AFDN, ADCY9, EPHA7, ARFGEF2, GAN, AMIGO1, FHIT, TPO, GLYAT, BASP1, CACNG7, SNX7, HSPG2,
HEPACAM, CSE1L, SSTR2, SCOC, SCN7A, DEFB4A, BRD2, INPP5D, ATN1, GPC4, PTPN21, LAMP1, CELSR2, KDM6B, DUSP12, CYP2C18, PAQR7, DOCK3, L3MBTL2, RCAN1, TNRC6A, CASR, KTN1, GSTM2, IRAK1,
MBL2, MBD4, SLC11A2, PFN2, SMARCC1, LMNB1, CDC45, ERN1, RUNX1, PHACTR1, ZDHHC20, RHOT2, PEG10, ETV2, SLC16A1, ZDHHC16, ENO1, GPHRB, SLC38A7, ELOVL2, EEF1A2, CTBP1, CASKIN1, GALNT17, CTDSPL,
MYCBP2, NSD1, KCNH6, KCNE2, NRF1, NUBP2, TFAP2B, OLIG3, TFEB, SLITRK4, SHMT1, MAP3K5, TPPP, PLXNB2, UGT1A9, AKAP13, NEO1, SLC38A1, POLG, SLC30A8, TUBB6, PPP2R5D, ATP7B, GRK1, HLA-DPA1,
SIRT3, HNRNPCL1, NECTIN1, H1-4, CFAP410, TRPM3, SFXN2, IGFBP3, WDR82, E2F1, NBPF15, ALPL, ESCO2, GRK5, TYRO3, ULK2, FLOT1, ADH4, RPLP0, ANOS1, BTBD3, ADAM28, BRAF, LGALS1, CCDC149,
PRTFDC1, AGBL1, EIF4EBP2, SDC3, TLR5, GGA1, KCNH8, ATF5, PLD2, ABL1, SLCO1C1, KAT5, UNC13C, CLTC, EIF4A3, GAS7, DCLK2, TMEM219, HFE, EZR, AFF3, FAM216A, RPL32, TCHP, MASP2,
ROCK1, HSPB3, LAMP2, UGT1A3, FOSL2, GPX4, KCTD3, CSNK2A1, OCA2, EPOR, PNPO, G6PD, PRLR, LNX1, FNDC5, HTR4, CDKN1C, KCND1, ALDH1A2, PDE6B, SMARCA5, CDK1, MPPED1, GALNTL6, CEL,
ACTR1B, TRIO, MYB, H2BC11, SOS1, VAV3, DUOX1, GNG2, TNKS, MUSTN1, LYPD4, LYN, CSTB, LCK, GLI2, CACHD1, ROCK2, UGT2B15, IRX1, SUZ12, BST1, CALY, ENTPD1, ARR3, TGFB2,
ARHGAP35, HPCAL1, SLC22A1, GATA3, PTCH1, WBP2NL, KREMEN1, ITGAX, MAPK8IP3, CLDN3, LY6H, CD9, ADAMTS3, CDC42EP3, RAPGEF1, CPXM2, IL1RAP, FZD2, CDKAL1, SSTR4, GFOD2, ENAH, CLDN7, SCAMP1, ENPP6,
ARHGAP15, SEPTIN6, DDIT4, PALM, LRP1B, SRGAP1, CST3, NOX4, LYPD6, RPH3A, F2, PAK3, KCNA5, PEX5L, RAB8A, GPNMB, ATP6V1A, TRHR, SLC22A2, SLC35F2, RAC2, NAPA, F11R, ALPI, CEBPA,
ARL6IP5, CTTNBP2, SCN2B, THRB, MPV17L, SSTR3, IDH2, DIPK2B, REEP3, NFKBIZ, COX4I1, GNAI3, BHLHE41, TXNIP, GH1, GALNT10, OR10G8, CLASP2, UBE2A, TIAM2, USF2, PABPC1, PTGES3, GPRASP1, NCK2,
ZFHX3, DCTN5, ARG2, GP1BB, PARD3B, CHD3, AMIGO2, BIN3, STAG1, NVL, C2orf69, ATRN, SLC6A7, IL1RAPL2, CHCHD10, SETX, PCCB, WDR62, AP2B1, RASGRP1, ELANE, CYP17A1, PRICKLE1, GPKOW, CALHM1,
SMAD2, WNT2B, MAPK13, PRDX6, SPR, DOCK2, KRAS, C4BPA, NFXL1, PPP1CC, CYP26B1, PSAT1, SLC39A14, SLC20A2, PPM1E, NEXMIF, ARTN, WDR27, CD63, CYP1B1, NFATC3, IQSEC1, AVEN, CD1A, ABCC8,
GGCT, TMEM163, CYP24A1, FBXO40, CBX8, PLA2G10, SLC39A3, COBL, WASHC3, FAT3, PDGFB, ALPP, NKAIN3, ARHGAP44, PHF8, KLF7, IPO5, AP1S2, SNX17, CPNE6, MIER1, MSX1, BLCAP, WNT2, NAV2,
MED12, OR6C65, PKNOX2, KIFAP3, LAMA2, MRTFA, PPIF, IFITM5, PPP1R2, PPP1CB, CDC42BPB, CYP3A43, CNDP1, TCF7L1, RNH1, NAT8, TXN2, FXN, MAN2A1, NAPB, PSD3, DHCR24, DHFR2, IRX5, TBL1XR1,
DYNLL1, ISLR2, SLC39A1, F3, LIPN, PLEC, SYT13, CCNL2, WNT4, OR52L1, GNB2, GUCY2C, CYP11A1, PRRC2A, FCHSD1, ITGB3, NCAM2, SHISA6, HRAS, HNRNPH1, AXIN2, WSCD2, FASLG, TAFA2, HK1,
SHOX, THOC7, SEPTIN1, CDC42EP4, BCR, HSD11B1, KIF3B, C11orf87, WASF2, GPR137B, DOCK11, TRPM7, CD81, HP1BP3, CNOT1, PLD3, PLCL2, MSN, MAL, NCKIPSD, CHST8, KLF5, SKP1, PJA1, ZNF503,
GNAI1, ATP5PD, ABI3, GLDN, CTSL, EXT1, DVL2, ZKSCAN2, UFM1, CCL3L1, NDUFA2, TMEM18, SYK, RUNX2, SLC9A1, HSPA9, SELENOP, RHOB, NQO2, FMN1, NCF1, NXPH4, DAAM1, IGFBP1, UCN,
OR2L13, ACTR1A, KCNJ11, MYO9B, TMEM14B, COX7A2, DIP2B, CLDN12, ENOX1, DUOX2, ESCO1, SULT1C4, CDH6, DDTL, C11orf21, KAT6B, CREB5, CHRNB1, TNFSF11, SLC25A3, KIAA0040, CSNK2B, SUGP1, TOMM70, PECR,
GADD45G, LIN7B, DIO2, RNPS1, NDUFS3, FOXD3, SLCO1B1, SIRT6, ARHGDIG, VPS13A, SETBP1, CHST10, C8A, MYCN, UTRN, CHDH, NR1H4, SCAMP5, SYNCRIP, HOXA2, CCL17, KCNF1, ADORA3, SCN3B, CASC3,
TUB, TRAT1, ATP5F1B, PHOX2A, KLK8, SLC24A5, GLRA3, ESRRA, UFL1, PAM, SLAIN1, SLC6A17, CCL7, SLC12A9, APOLD1, FMO3, USP9X, NT5DC1, SLC8A3, NISCH, OR4K2, DNAJC6, HCN3, AMY2B, MYO18B,
FOXN3, SLX1B, SETD2, ZEB1, STK11, SULT1A1, SLC6A6, IGSF21, PIP5K1C, FAT1, SLCO1A2, SLC13A4, STAT6, PSMD9, NCK1, KHDRBS2, KIF2A, PLA2G7, UNC50, TUG1, VPS72, EIF4B, GTPBP4, KLF14, SSTR5,
NINJ2, GPRASP2, SLC30A4, ZFY, RELB, CCL24, SPATS2L, CEP170, EPN2, TOP2A, PPT2, MYH11, POU6F2, DNM2, CHUK, MAP1S, CCL28, SDCBP, RIMBP2, TNFRSF25, FBXL3, UGT2B4, SFT2D2, KCNH5, MPG,
CDKN1B, SRRM2, AP4M1, ARHGEF15, TNFSF12, IQGAP1, TNFRSF11B, MKRN3, ETS1, DCHS1, ANKRD55, ITGB2, CTLA4, PAGR1, GNG12, SMC1A, S1PR1, SMC3, GATA1, JRK, RIMKLA, HDAC10, TYK2, CAPZB, GLIPR1L2,
SLC2A2, CD59, WDFY3, FAM114A2, IL6ST, P2RY6, UGT2B28, TRDMT1, PRICKLE2, FOXC1, ALPG, DIPK2A, PDE11A, TRIM9, ECE1, ADGRV1, TMEM132C, OGG1, FCGR1A, WDR88, SNAP47, CPEB4, PTPN22, CPE, MST1R,
PXN, TUBA1C, GSC2, NONO, SP6, FARP1, TLCD3B, EPS15, CSMD3, KMT2D, CTH, CS, HNF1A, NR5A2, SERINC2, BANK1, HSP90B1, PLK2, DCP1B, HLA-DPB1, ACP1, AMY2A, TACR2, NAALADL2, FAM120A,
STX3, TRPV3, DDN, RPS26, COL25A1, LINS1, RGS9, SLC6A20, VPS29, MYOD1, AXL, MET, DDX6, SP9, PNMA3, UGT2A2, METTL3, PDXK, IL11, DLL3, LPAR2, SHMT2, MC2R, ATP1A4, IGLL5,
CXCR3, CLN8, PLSCR4, FABP4, CHRNE, GRIPAP1, EVI2A, RGS3, CTRB1, DAPK1, CAMK1G, ENC1, APLN, CD28, XIAP, MTCH2, ABI2, ATP6V1E1, WDR45, FZD5, SMG9, PRR7, TOP1, PACRG, FERMT2,
CHMP1A, FLNB, TOMM20, UGT1A5, RBPJ, CEP63, TMLHE, H2BC9, TSBP1, PLA2G4E, MCTP2, ATG16L1, PPP2R2C, GBP1, DDIT3, GRB10, HSPB2, CTRB2, NT5E, PAX5, ZBTB18, KIF13B, ARSL, EIF4EBP1, PLA2G12A,
SFRP1, ARHGAP24, BDH1, MCTP1, VAMP4, BICD2, CCR1, SPTLC2, PPP1R3A, TNFAIP3, ARSA, SLC25A16, NKX6-1, THAP1, KAZN, PAEP, DNER, VTI1B, GP2, F2R, RAPSN, QRFPR, GPR34, VPS13B, AGAP2,
KLF9, MMP1, CD40LG, GLYCTK, XKR6, LRRC37A2, ENTPD3, ARHGAP27, AMIGO3, MANF, BRPF1, GPLD1, CCDC71, FEZF1, KCNJ13, NOP9, SLC16A7, LASP1, MBNL3, SLC2A9, MCHR2, H4C12, GPHRA, KCTD16, PIK3C2G,
MSANTD2, TLN2, CLCN2, DEGS2, ACACA, WHR1, KCNA6, AP2A2, TBXAS1, ABI3BP, IMMT, SRPK2, GNMT, IFIH1, SPARC, DBNDD2, ERBIN, KCNJ5, UGT2A3, RABEP2, YBX1, TUBB4B, NR5A1, GDPD3, DST,
APAF1, SMAD5, DIRAS2, GJB2, CSGALNACT1, AHRR, THRA, PTF1A, SESTD1, KAT8, ASH2L, NR1D2, LRRN1, KLC4, FASTK, UGT2B11, MAGED1, LSM1, KCNN4, CCL13, IRGM, CDH15, GALR3, STAU1, PCDHB1,
SOX8, IL1R2, GIPC1, CEND1, SLC7A8, MFN1, BRSK1, STAB1, AKR1A1, HLA-DMA, MCU, SH3RF3, ESRRB, RRAS, IRF7, IFT88, EPHA6, DAB1, PBX1, CARS2, ARPC5L, FAM174B, STK32B, ZNF202, GCFC2,
CISH, CTBP2, STT3A, MAST4, ATP1A1, NAPG, PTGES, ADCK1, XRN2, HLA-G, DGKG, ABCF1, CELF2, STAR, SYT5, SLC5A3, AFP, KAT6A, BTG2, VAV2, PHF21A, SMARCE1, MZF1, MYO1G, MGMT,
SLC30A9, PAX2, MS4A4A, FZD8, FAM53B, CREB3, MICB, CDK4, NEURL1, XRCC1, SERPINA4, ALDH3B1, CHRDL1, SULT6B1, UCN2, ANO3, PI4KB, SCARF2, ABL2, MAP4K4, CIART, OR5V1, SSTR1, SLC25A14, PCDH11Y,
PCSK1N, THBS2, H1-2, SLC17A5, P2RY11, MCIDAS, EIF1AY, SUMO2, BBX, XRCC4, IL33R, S100A12, CHD6, AOX1, TPMT, TNFSF13B, OXR1, ID1, UBQLN1, FRS2, BAG3, XPNPEP3, ARF3, OR2K2, RTN1,
KDM5A, SERPINF1, NINL, ACP4, IL18RAP, CHIT1, PAWR, EBF2, ACKR1, DDAH2, HMGA2, DGKA, MGARP, TYRP1, TLN1, EPHB3, L3HYPDH, SRSF2, ZIC3, GFER, JPH3, SNX14, SLC30A6, SIDT1, EFHD1,
ZNF57, BRD4, HSD17B10, SEC24C, CPT1A, ZDHHC19, MTHFD1, PYDC1, IAPP, APOBEC1, CLSTN1, SFPQ, H2AC13, DEFA4, IFNAR1, TLR6, ARHGEF38, DNAJC13, TRRAP, NDUFAF2, SFMBT1, RABL2B, OR4K1, BTRC, CPEB3,
SUN1, KCNK13, BOLA2, SPHK1, ZFAT, KDM4A, SAMD12, CDC42BPA, DARS1, ODC1, RANGAP1, ENTPD8, USH2A, IL23R, SLC10A4, ZSCAN26, ID3, DIPK1C, F2RL3, KCNK18, RPS6KA5, CXCL2, BOLA2B, CDNF, KDM4C,
STMN4, NECTIN3, CCDC190, PYGL, KIF1B, GPRC5B, PREX1, MT1M, SCAF1, ALK, RPL22, SRRT, POLR3C, ANXA1, IL18BP, MAP2K5, AIFM3, PDPK1, ADSS2, SLC22A23, CR1L, CHD1, ZBTB33, FA2H, P2RY2,
SAA2, MAPK7, EPB41L2, ATF6B, TNFRSF21, UHRF1, MMP24, FSCN1, ST3GAL2, ZSCAN1, CCL8, CDK6, NBPF10, FASN, PRSS36, TCHH, FCGR2A, PROM1, BDKRB2, LDB2, SORBS2, ASXL3, CSNK1A1, RBX1, ZNF713,
WT1, SLC9B1, DHX8, PPAN-P2RY11, FCN3, TNFRSF10B, JMJD1C, PIKFYVE, SLC16A3, FIG4, NRDC, SLC36A1, IL10RA, DAAM2, TLK2, MUSK, NDUFS4, NPHP1, HNF1B, RAB29, HTATIP2, RTN4RL2, BMP2, ZDHHC4, FOXA1,
TUFM, LIPC, RPS4X, DOP1A, JAK1, CXCR2, CD80, GTPBP1, FABP2, BAZ1B, ZMAT4, NIN, GRK4, FBXO33, GPR161, NFKB2, PAGE2B, MT1F, CDK5RAP3, ICA1, H2AX, LRRN2, FIS1, GALNT13, CRYZ,
PCDHGA8, DUSP22, ELN, BPTF, TBC1D22A, OR2J2, RHOQ, ABHD12, DPY19L3, SIPA1L1, KCTD2, TAL1, ADAMTS9, ZCWPW1, ZDBF2, AMH, RRM1, PLAU, MANEA, MSRB3, ZNF480, SLC6A19, LMTK1, PCSK6, PM20D1,
TGM7, CHD2, BSG, FREM3, CPNE3, SOX4, SLCO3A1, ARL3, KLF6, SH3GL3, NMUR2, EML1, APEX1, SOX17, CD274, GAST, TOR3A, SUOX, RARS1, SCTR, DDAH1, LSM2, CCR3, SH2B3, PPM1F,
BEST1, OR51E1, STS, DMRTA2, PHF1, PDE8A, FFAR4, RPS18, GPSM2, RTL1, ATP5F1A, ANTXRL, WDR5, PSORS1C1, TGFBR2, SLC35G1, MSRB2, THBS4, CAPN1, FKBP1A, CYS1, RAB3IL1, SLC7A3, PRDX1, NDUFB5,
UBE2I, ARHGAP11A, PLCH1, ATG12, ANO4, MCL1, PCDHGA3, CD177, FGF12, BCAS1, INPP5A, LBR, GNAI2, IRF6, ALOX5, MRPS33, RBM26, GLRX, BMP6, RABL2A, PON2, TNRC6B, NUCB2, ABCB11, MT3,
PSMB4, PCDHB4, STAU2, SAA1, PRKDC, SLC24A2, ABCA2, TREM1, PTPRE, SELL, FLRT1, LY96, ZDHHC23, LRRFIP1, SMG7, PTGER1, LRRC57, COL4A1, SLC25A18, UNC80, CGNL1, AOC2, SLC30A1, GIP, PI4K2B,
CGAS, MRM2, NKAIN1, AP3M1, BAIAP3, CEP290, GNLY, LCMT1, NFIC, DIAPH3, RAD51B, PSAP, DNAH9, SERPINE2, NFATC2, KLF2, PLAA, UNC79, FAAH2, ADGRF5, BMP1, TRIM47, GPR26, ADSL, EXD3,
ZC3H11D, ATAD1, TTBK1, MPZL1, SPTLC3, EXOC3, EPS8, ABCC6, COL4A2, PPM1H, GPR84, CC2D1B, SLC45A1, FIBIN, ZFPM2, MAEA, KIF26B, CETP, PI15, MRPL33, OR10C1, ANO2, MC5R, MLST8, RPL19,
PRG4, CNGA2, CCN2, KLK3, APC, DIABLO, NMU, VAMP3, KLF16, SNX31, PRSS3, RAP1B, RPL30, TMEM175, TIPARP, CCDC91, DOCK8, NDNF, RPL9, CYP2R1, MMP10, SLC15A1, IL17RA, SYBU, FGD1,
CERT1, RASA3, KCTD15, HNRNPD, LRCH4, GOLGA7, OAS1, MAP1LC3A, PRAF2, NOX1, IGFBP7, PRIMA1, METTL14, NDUFB2, TGFB3, JAG2, ABCG1, HNRNPH2, AFMID, TSC22D3, EIF2AK4, IFT81, PCSK1, FBN1, GSTO1,
SH3YL1, SEMA6C, RBM15, MGAM, RUFY1, XYLT1, ETF1, TDP2, DOCK10, PUM1, INPP5B, BIRC5, MITF, OR52H1, VSX2, PIWIL2, SEMA4F, HLA-DOA, BNIP3L, SRGAP2B, COX10, TAS2R1, MAP3K12, TTLL11, EIF4ENIF1,
TMX2, TAOK1, GGA3, MAP4, ILK, KIF5B, PPA2, CBX3, ST6GAL1, KPNA1, NAV3, OR1G1, RAB2A, RAP2B, ALOX12, CLDN2, NPFFR2, FXYD2, KCNMB4, AASDHPPT, RAB3B, TAFA1, INPP4A, RND2, KCTD7,
PDE3B, CPNE4, GFM1, DCTN2, EDNRA, MYO1D, FOSL1, NECTIN2, GSDMD, PFAS, METTL22, HSD3B1, SPRY4, EPAS1, ZNF77, COP1, VARS2, KCTD20, PLXNC1, ZNF263, SDK1, KCNIP2, ABCC2, KCNG4, SPCS1,
TIA1, ZNF142, PLA2G4B, MT1H, FLNC, PRDM16, HYKK, ISG15, HAO1, TESC, IGSF9, SLC30A10, APOA5, ARID5B, GTPBP6, APBB3, MAPK8IP2, LGI2, AHNAK, OR2D2, RAB35, LIFR, POMGNT1, SLF1, HNRNPL,
CCL26, PURA, FAT4, SNAI1, CBL, TUBG1, LMO3, CRYAB, SCN4A, ARHGAP4, S1PR5, PROK2, SLC47A1, PRKAR1B, SLC25A22, NDUFA5, SLC16A4, KIRREL2, KLF10, UNC119, ZACN, TMEM168, DKK3, TGM5, IQCK,
EHD1, RAB40AL, KIAA0319L, ESAM, AP4E1, SPTLC1, RALA, TDRP, HRK, PI4K2A, SEMA4C, TRMT44, KIF16B, SCFD2, ARHGAP26, IGF2BP1, ZFX, SHISA7, DPF1, PHF10, SPATS2, PSMB8, ENG, ALOX15, NAB2,
LNPEP, CTSH, SIGLEC11, GPS1, KLHL22, PSRC1, H4C1, KCTD17, SLC4A1, PABPC4L, SMG1, PAK1, MYH10, GIPR, GDI2, CLN3, GJB1, GPR151, LIPE, ADGRD1, PRND, LANCL1, TOP2B, ADH5, INSIG1,
ARHGAP36, NPPB, FGD4, PIP, APOH, IGF2BP2, ESRRG, GAS2, THSD7B, CYP21A2, SCD5, GLB1L2, BTF3, CAMK2N2, ABCA4, ELMO2, FIGN, NUCKS1, EWSR1, MGAT1, TRIM13, HBA2, SEPTIN8, G3BP1, RSRC2,
STAMBP, CALCRL, TAOK3, DSTN, OR14J1, OR4K13, PGAM1, LZTS3, TSPAN2, MAP7, VTI1A, KIF21A, PARD6A, TNFSF10, ATXN7L2, PRMT5, NDUFS2, SYT17, RCAN2, SLC23A2, PRKD3, CRTC1, TMOD2, DYNLL2, PHF6,
AKTIP, JAM3, DBNDD1, MARK1, MED8, COG3, NUCB1, IFNGR1, SHOX2, ONECUT2, CORO7, FBXO25, RD3, HM13, OR4A16, MSI2, CRIPT, ORAI1, CSK, KMT5A, EREG, CCL21, FZD4, UCN3, PHB2,
SOX14, SIK1, NFIL3, ZFYVE21, BBOX1, NODAL, CXCR1, SYNE2, ZKSCAN8, ADAMTS16, MPST, SLAMF1, SLC7A14, UNC5B, DYNC1I1, SOS2, RIMS4, SERPIND1, MMP8, DENR, MSI1, H4C13, UBA6, RNF112, UQCRQ,
ZNF500, OPA1, NFYB, C16orf54, ST8SIA3, PPP6C, STIP1, KLK6, ARL4D, CD2, PIGG, TMEM37, DDRGK1, ZNF804B, DAXX, SNX2, BTN3A3, DMXL2, SRXN1, HEY2, ATP5ME, CALCOCO1, ZMYM3, HPX, RAP1GAP,
VAX2, FZD7, SULT1C3, MAP2K4, OLFM4, CXCL13, FAIM2, EZH1, TSHZ3, ELP3, GPC5, MRPS7, UBA5, RAP1A, ABCC4, OAT, HIVEP1, SLC25A5, ACTN4, RRM2, ZC3H13, MMP14, SLC44A1, CD69, RAF1,
DPF2, PYCR1, GMPR, BDKRB1, PF4, GMDS, BCKDK, GPR158, RHBDL2, SIM2, GDF15, BMI1, SULT1B1, ZNF423, TFAP2C, CLCA4, COMMD3-BMI1, MARVELD2, SNX6, CPT1C, OBI1, PYGM, TJP3, FMN2, PACSIN2,
RAB6A, TOM1L2, ANXA7, UGGT2, GGNBP2, PANK2, PRKAR2A, TNKS2, PPIB, ABCB6, CA3, BMP8B, NDST1, PEMT, FCGR2B, ALKBH5, KRABD4
